Organism: Homo sapiens
Source: miEAA, miRPathDB GO Biological process mature

microRNAs (5):
hsa-miR-146a-5p hsa-miR-204-5p hsa-miR-199a-5p hsa-miR-133b hsa-miR-126-3p

microRNA set: cellular response to chemokine
